regulation of cellular senescence
Homo sapiens, Gene Ontology annotations

Any process that modulates the frequency, rate or extent of cellular senescence.

Identifier: GO:2000772
Parent terms: is a regulation of cellular process
Regulates: regulates cellular senescence
Child terms with annotated genes: negative regulation of cellular senescence (23); positive regulation of cellular senescence (19)
Aspect: biological process
Evidence codes: IDA direct assay; IMP mutant phenotype; ISS sequence or structural similarity; NAS non-traceable author statement; TAS traceable author statement

Genes annotated directly (8):
- BMAL1 (basic helix-loop-helix ARNT like 1): involved in, ISS
- ING2 (inhibitor of growth family member 2): involved in, NAS PMID:21124965
- NEK4 (NIMA related kinase 4): involved in, IMP PMID:22851694
- NEK6 (NIMA related kinase 6): involved in, TAS PMID:21200151
- NUAK1 (NUAK family kinase 1): involved in, IDA PMID:19927127
- PNPT1 (polyribonucleotide nucleotidyltransferase 1): involved in, IDA PMID:16055741
- RSL1D1 (ribosomal L1 domain containing 1): involved in, IDA PMID:18678645
- VASH1 (vasohibin 1): acts upstream of or within, IMP PMID:23056314

Further genes annotated to more specific terms (41):
- TBX2 (T-box transcription factor 2)
- SIRT1 (sirtuin 1)
- MIR217 (microRNA 217)
- MIR590 (microRNA 590)
- YPEL3 (yippee like 3)
- TERF2 (telomeric repeat binding factor 2)
- MORC3 (MORC family CW-type zinc finger 3)
- SIRT6 (sirtuin 6)
- WNT1 (Wnt family member 1)
- HMGA2 (high mobility group AT-hook 2)
- KRAS (KRas proto-oncogene, GTPase)
- MIF (macrophage migration inhibitory factor)
- MIR17 (microRNA 17)
- HLA-G (major histocompatibility complex, class I, G)
- YBX1 (Y-box binding protein 1)
- PLK2 (polo like kinase 2)
- PAWR (pro-apoptotic WT1 regulator)
- TP63 (tumor protein p63)
- KIR2DL4 (killer cell immunoglobulin like receptor, two Ig domains and long cytoplasmic tail 4)
- FBXO5 (F-box protein 5)
- SLC6A6 (solute carrier family 6 member 6)
- MIR10A (microRNA 10a)
- MIR22 (microRNA 22)
- FZR1 (fizzy and cell division cycle 20 related 1)
- CGAS (cyclic GMP-AMP synthase)
- TERT (telomerase reverse transcriptase)
- EEF1E1 (eukaryotic translation elongation factor 1 epsilon 1)
- MIR543 (microRNA 543)
- TP53 (tumor protein p53)
- PTEN (phosphatase and tensin homolog)
- AKT3 (AKT serine/threonine kinase 3)
- RBL1 (RB transcriptional corepressor like 1)
- MIR34A (microRNA 34a)
- ARG2 (arginase 2)
- CDK6 (cyclin dependent kinase 6)
- ZKSCAN3 (zinc finger with KRAB and SCAN domains 3)
- B2M (beta-2-microglobulin)
- ABI3 (ABI family member 3)
- MIR20B (microRNA 20b)
- TWIST1 (twist family bHLH transcription factor 1)
- MIR146A (microRNA 146a)
